# Small intestine carcinoma

Organism: Homo sapiens
Source: DisGeNET, all sources
Class: Neoplastic Process

Score 0.1 to 0.3 (2):
MSH6, FBXO11

Score below 0.1, mostly text-mined (15):
MSH2, ERBB2, TP53, CDO1, CTNNB1, FGFR2, KLK2, MLH1, MRC1, PDCD1, PTEN, RET, SOX9, OLFM4, UGT1A1

UMLS: C0238196
